FOXR2 (forkhead box R2)
Homo sapiens, ChEA3 tissue library, brain

Content: genes co-expressed with the factor in samples of this tissue

Co-expressed genes (300):
AZGP1P1, CYGB, RP11-486O13.3, H2BP6, ATP6V0A4, HNRNPA1P45, MYBPHL, BCAS2P1, RP11-382F24.1, IGHVII-44-2, CTD-2620I22.2, RP11-1079J22.1, PEX12P1, PAGE5, AC103563.2, RASL11A, CLEC1A, PAGE1, AC005255.5, GAGE12F, GAGE12G, GAGE12J, GAGE2A, PPP4R3C, PES1P1,
IGHV4-34, IGHV3-47, GAGE12C, GAGE12D, DCAF8L1, AC103563.3, SP3P, RP11-274M17.2, RP11-61G24.1, RP11-244B22.7, HNRNPA1P61, RPS7P12, IGHV1-24, TEX12, RP11-296O14.2, USP24P1, SNX18P14, GRHL3, IGHV7-40, OR8A1, RP11-883G10.1, IGHV3-43, GRPEL2P1, ACTBP9, RP11-560A7.1,
NF1P4, RGPD4, MAGEA6, RP11-601H16.1, IGHVIII-38-1, OR10D3, MAGEA11, CT45A10, RP11-471M2.4, ZNF402P, SYCN, NDUFS5P6, CARD18, CT47A11, DHDH, API5P1, RP5-937E21.8, BOD1L2, MTCO2P31, H2BC12L, SH2D7, OTUB1, AOC2, IGHV3-66, RP1-144F13.4,
CH17-212P11.5, AC023347.2, CYCSP6, HMGB1P18, GAGE12E, XX-FW81066F1.2, RP11-323I15.2, HOMER2P2, IGHVII-40-1, RP11-391L3.5, BRWD1P3, AC005255.6, IGHV1-46, GAPDHP70, CNFN, TGIF2LX, VENTXP2, RPS26P54, IGBP1P1, HMGA1P1, IGHVII-33-1, OR8G3, IGHV1-45, RP11-31H15.2, RP11-419C19.1,
RP11-432M8.21, STK11IP, RP13-104F24.1, MAGEA1, RPL12P4, NKD2, ERFE, METTL15P1, HMGN2P3, RP3-437C15.1, HMGB3P27, RP11-167P23.4, CTD-2132N18.3, IGHVII-46-1, CCDC163, MTCO1P48, TMEM86A, ID3, VENTXP5, OR2AL1P, RP11-25D10.2, IGHV3-36, BPNT1, AC079922.2, MINPP1,
SLC25A24P2, SETP4, SPECC1L-ADORA2A, RP11-495P10.9, TRIP6, MSTO2P, H2BC9, IGHVIV-44-1, GLRX3P2, RBM17P4, YBX3, OR52E4, CH507-152C13.3, PPP2R3B, FDXR, RPL12P17, HNRNPA1P9, AC243587.1, HMGN2P5, AC005822.1, HSD17B1, RP11-7D5.2, CREG1, HNRNPA1P62, GAGE13,
TZMP1, RP11-587P21.1, AC009362.2, RP11-248J23.5, PSTPIP2, CD70, PRAMEF22, CTD-2269E23.3, THAP12P3, RP11-731J8.1, OR51M1, FBRS, PRR13P5, RP11-318A15.7, RPS2P1, KLF2P1, BCAS2P2, HNRNPA1P38, TMEM150B, OR8A2P, TEX36, PHLDA3, CYSRT1, TMEM177, OR8B1P,
H2AC25, H3P44, TBCEL, RP5-1056L3.3, CTC-444N24.9, CARS1P2, RPS12P21, OR4K12P, GTF2IP3, RAB40AL, HNRNPKP3, CLPTM1L, ATP23, UQCC3, RP11-283C24.2, RP11-570J4.1, MPLKIP, CTAG2, IGFL2, YBX1P6, ANKRD19P, CEP89, IGHV3-42, HOMER2P1, IPO7P1,
RPL21P42, RPS14P4, BP-21264C1.1, IGHV7-34-1, RP11-345I18.1, IGHV3-41, FAM177B, RPL9P28, HNRNPA1P39, TP53TG3GP, BAGE5, MAGEA3, GTF2IP6, CTD-2151A2.3, RPS7, RP11-73B8.2, RPS8P3, ID1, RP11-754I20.1, POLE4, RPSAP75, RSPH10B, H2AC17, VENTXP3, ADNP2,
HSP90AB7P, RP11-706O15.8, H2AC13, IGHV3-53, MYBPC1, MED15P7, IGHV3-35, AP000797.1, RP11-260N14.1, BLOC1S5, MRM3, SAC3D1, NAA11, AC005741.2, RPS19, RP11-458F8.3, RSPH10B2, ZDHHC18, EFL1P2, RPS10, RP11-244J10.1, RB1, RP11-36C20.1, SLC45A3, AC020983.5,
USO1, COX5B, RP11-393N4.2, ABCF2P2, RP11-42L13.2, RP11-25D10.1, RPL29P2, RP11-702C7.1, RP11-685B14.1, SERF1AP1, MYLK4, AC097463.2, RP11-555K12.1, CD9, RAB6D, RP3-393E18.1, FOXK2, NDUFS4, TPX2, RP11-48O20.5, MTATP6P31, RP11-156F23.2, FGF5, RP11-383G10.3, GPX2,
RNF114, MRPL49P2, SAGE1, NOTCH4, SLC35B1, SSUH2, RP11-190C22.1, CARD17P, NCAPH, RPL7AP34, GRAMD4P4, RPL7AP66, RPP40P1, RP11-229M1.2, LYLDT1, MAGEA12, TRMT10A, MTCO1P40, RP11-810K23.7, VN1R71P, C9orf40, RP11-795F19.5, RABEPK, EAF2, RPL35P1
